negative regulation of translational initiation (GO:0045947)
Homo sapiens, miEAA, GO Annotations indirect mature

microRNAs (590):
hsa-miR-155-5p hsa-miR-5692b hsa-miR-548ah-5p hsa-miR-3190-3p hsa-miR-3187-5p hsa-miR-6500-3p hsa-miR-6132 hsa-miR-125a-5p hsa-miR-185-5p hsa-miR-6508-3p hsa-miR-488-5p hsa-miR-27a-3p hsa-miR-6750-5p hsa-miR-3911 hsa-miR-6865-5p hsa-miR-205-5p hsa-miR-5582-3p hsa-miR-4509 hsa-miR-6820-5p hsa-miR-520a-3p hsa-miR-4524a-3p hsa-miR-30a-5p hsa-miR-4690-3p hsa-miR-197-3p hsa-miR-573
hsa-miR-6756-5p hsa-miR-26b-5p hsa-miR-96-5p hsa-miR-484 hsa-miR-6855-3p hsa-miR-7156-3p hsa-miR-18a-5p hsa-miR-503-5p hsa-miR-6832-3p hsa-miR-182-5p hsa-miR-4533 hsa-miR-17-5p hsa-miR-26a-5p hsa-miR-885-3p hsa-miR-92a-1-5p hsa-miR-1193 hsa-miR-612 hsa-miR-3065-3p hsa-miR-3613-3p hsa-miR-29a-3p hsa-miR-4510 hsa-miR-6783-3p hsa-miR-130b-3p hsa-miR-4652-3p hsa-miR-765
hsa-miR-4700-5p hsa-miR-211-5p hsa-miR-4785 hsa-miR-8085 hsa-miR-134-5p hsa-miR-32-5p hsa-miR-202-3p hsa-miR-548ab hsa-miR-6800-5p hsa-miR-608 hsa-miR-5006-3p hsa-miR-1343-5p hsa-let-7e-5p hsa-miR-664b-3p hsa-miR-149-3p hsa-miR-4756-5p hsa-miR-6829-3p hsa-miR-548bb-5p hsa-miR-6793-5p hsa-miR-759 hsa-miR-548f-3p hsa-miR-7111-3p hsa-miR-4699-5p hsa-miR-4308 hsa-miR-4325
hsa-miR-6777-5p hsa-miR-1257 hsa-miR-6791-3p hsa-miR-939-5p hsa-miR-1207-5p hsa-miR-548b-5p hsa-miR-1468-3p hsa-miR-6069 hsa-miR-338-3p hsa-miR-1343-3p hsa-miR-194-3p hsa-miR-6833-5p hsa-miR-374b-5p hsa-miR-3074-5p hsa-miR-2277-3p hsa-miR-3171 hsa-miR-590-5p hsa-miR-7847-3p hsa-miR-627-5p hsa-miR-3616-5p hsa-miR-298 hsa-miR-6740-3p hsa-miR-4513 hsa-miR-4282 hsa-miR-8064
hsa-miR-138-5p hsa-miR-374a-5p hsa-miR-424-5p hsa-miR-6777-3p hsa-miR-6802-5p hsa-miR-218-5p hsa-miR-606 hsa-miR-6753-5p hsa-miR-548ar-5p hsa-miR-33a-3p hsa-miR-1323 hsa-miR-140-5p hsa-miR-4776-5p hsa-miR-3691-3p hsa-miR-744-5p hsa-miR-642a-5p hsa-miR-4530 hsa-miR-578 hsa-miR-5197-3p hsa-miR-6127 hsa-miR-4643 hsa-miR-548k hsa-miR-5189-5p hsa-miR-4323 hsa-miR-3133
hsa-miR-6797-5p hsa-miR-3940-5p hsa-miR-129-5p hsa-miR-3191-3p hsa-miR-92b-3p hsa-miR-548o-3p hsa-miR-548l hsa-miR-6883-5p hsa-miR-873-5p hsa-miR-3681-3p hsa-miR-615-3p hsa-miR-548c-5p hsa-miR-6881-3p hsa-miR-6763-5p hsa-miR-548av-5p hsa-miR-1911-5p hsa-miR-4495 hsa-miR-6823-5p hsa-miR-4744 hsa-miR-6742-3p hsa-miR-4682 hsa-miR-5196-5p hsa-miR-3183 hsa-miR-126-5p hsa-miR-6875-5p
hsa-miR-187-5p hsa-miR-5187-5p hsa-let-7f-5p hsa-miR-6894-5p hsa-miR-6794-5p hsa-miR-548am-5p hsa-miR-216a-3p hsa-miR-1249-5p hsa-miR-205-3p hsa-miR-524-5p hsa-miR-548an hsa-miR-4719 hsa-miR-4755-5p hsa-miR-4263 hsa-miR-5685 hsa-miR-1277-5p hsa-miR-5194 hsa-miR-3918 hsa-miR-548as-5p hsa-miR-6856-5p hsa-miR-7703 hsa-miR-152-3p hsa-miR-5011-5p hsa-miR-3619-5p hsa-miR-4420
hsa-miR-5692a hsa-miR-548o-5p hsa-miR-4287 hsa-miR-4439 hsa-miR-221-3p hsa-miR-491-5p hsa-miR-3163 hsa-miR-513b-5p hsa-miR-541-3p hsa-miR-6125 hsa-let-7a-5p hsa-miR-3680-3p hsa-miR-3649 hsa-miR-208b-3p hsa-miR-548ak hsa-miR-4728-5p hsa-miR-370-5p hsa-miR-576-5p hsa-miR-6792-5p hsa-miR-25-3p hsa-miR-6830-3p hsa-miR-3197 hsa-miR-6852-5p hsa-miR-5586-3p hsa-miR-3658
hsa-miR-4667-5p hsa-miR-3184-5p hsa-miR-4803 hsa-miR-6734-5p hsa-miR-655-5p hsa-miR-6730-3p hsa-miR-6819-3p hsa-miR-6803-5p hsa-miR-31-3p hsa-miR-6877-3p hsa-miR-652-3p hsa-miR-3678-3p hsa-miR-6719-3p hsa-miR-6889-5p hsa-miR-204-3p hsa-miR-5696 hsa-miR-6829-5p hsa-miR-184 hsa-miR-3620-3p hsa-miR-2115-5p hsa-miR-132-3p hsa-miR-5688 hsa-miR-542-5p hsa-miR-6778-3p hsa-miR-3192-5p
hsa-miR-939-3p hsa-miR-5582-5p hsa-miR-6849-3p hsa-miR-3942-5p hsa-miR-605-3p hsa-miR-27b-3p hsa-miR-190a-3p hsa-miR-8485 hsa-miR-760 hsa-miR-516a-3p hsa-miR-8054 hsa-miR-6871-3p hsa-miR-7112-5p hsa-miR-1266-3p hsa-miR-92a-2-5p hsa-miR-510-3p hsa-miR-7109-5p hsa-miR-3617-5p hsa-miR-761 hsa-miR-5002-5p hsa-miR-107 hsa-miR-224-5p hsa-miR-548n hsa-miR-6134 hsa-miR-214-3p
hsa-miR-6721-5p hsa-miR-195-5p hsa-miR-6824-5p hsa-miR-6878-5p hsa-miR-548v hsa-miR-378g hsa-miR-129-1-3p hsa-miR-367-3p hsa-miR-4686 hsa-miR-7112-3p hsa-miR-764 hsa-miR-520d-5p hsa-miR-1285-3p hsa-miR-6837-3p hsa-miR-548ad-5p hsa-miR-661 hsa-miR-208a-3p hsa-miR-7856-5p hsa-miR-363-3p hsa-miR-6754-3p hsa-miR-548y hsa-miR-4525 hsa-miR-148a-3p hsa-miR-504-5p hsa-miR-378a-5p
hsa-let-7b-5p hsa-miR-623 hsa-miR-6510-5p hsa-miR-7-1-3p hsa-miR-101-3p hsa-miR-181b-2-3p hsa-miR-4526 hsa-miR-1321 hsa-miR-92b-5p hsa-miR-195-3p hsa-miR-409-5p hsa-miR-3124-3p hsa-miR-141-5p hsa-miR-410-3p hsa-miR-6715a-3p hsa-miR-5047 hsa-miR-646 hsa-miR-4443 hsa-miR-4795-5p hsa-miR-335-3p hsa-miR-6840-3p hsa-miR-30d-3p hsa-miR-192-3p hsa-miR-4507 hsa-miR-491-3p
hsa-miR-3908 hsa-miR-93-3p hsa-miR-489-3p hsa-miR-548d-5p hsa-miR-223-5p hsa-miR-4795-3p hsa-miR-3690 hsa-miR-6738-5p hsa-miR-4270 hsa-miR-4446-5p hsa-miR-92a-3p hsa-miR-6130 hsa-miR-125b-5p hsa-miR-33b-5p hsa-miR-6822-5p hsa-miR-215-5p hsa-miR-4436a hsa-miR-6133 hsa-miR-6811-5p hsa-miR-186-3p hsa-miR-548c-3p hsa-miR-127-5p hsa-miR-6779-3p hsa-miR-3938 hsa-miR-6887-5p
hsa-miR-548ay-5p hsa-miR-210-5p hsa-miR-3924 hsa-miR-1286 hsa-miR-498-5p hsa-miR-10b-3p hsa-miR-3667-3p hsa-miR-548h-5p hsa-miR-6165 hsa-miR-4307 hsa-miR-6780a-3p hsa-miR-3123 hsa-miR-6789-5p hsa-miR-24-1-5p hsa-miR-668-3p hsa-miR-6071 hsa-miR-548ar-3p hsa-miR-6751-5p hsa-miR-497-5p hsa-miR-5093 hsa-miR-582-3p hsa-miR-4640-5p hsa-miR-7-5p hsa-miR-5702 hsa-miR-6074
hsa-miR-30a-3p hsa-miR-6895-3p hsa-miR-183-5p hsa-miR-4679 hsa-miR-3934-5p hsa-miR-4651 hsa-miR-6870-5p hsa-miR-4716-3p hsa-miR-548az-3p hsa-miR-6857-3p hsa-miR-375-3p hsa-miR-6873-5p hsa-miR-6815-5p hsa-miR-452-3p hsa-miR-548t-5p hsa-miR-658 hsa-miR-16-5p hsa-miR-1238-3p hsa-miR-4522 hsa-miR-3120-3p hsa-miR-4278 hsa-miR-579-3p hsa-miR-6895-5p hsa-miR-6077 hsa-miR-6825-5p
hsa-miR-4328 hsa-miR-6755-3p hsa-miR-1226-5p hsa-miR-4765 hsa-miR-362-3p hsa-miR-95-5p hsa-miR-3663-3p hsa-miR-6754-5p hsa-miR-2467-3p hsa-miR-5692c hsa-miR-423-5p hsa-miR-548f-5p hsa-miR-4666a-5p hsa-miR-4677-3p hsa-miR-6841-3p hsa-miR-3144-5p hsa-miR-548w hsa-miR-508-5p hsa-miR-3136-5p hsa-miR-33a-5p hsa-miR-548g-5p hsa-miR-766-3p hsa-miR-3616-3p hsa-miR-376a-3p hsa-miR-505-5p
hsa-miR-30d-5p hsa-miR-6836-5p hsa-miR-548e-5p hsa-miR-641 hsa-miR-937-5p hsa-miR-6782-5p hsa-miR-4687-5p hsa-miR-5094 hsa-miR-513a-5p hsa-miR-548a-5p hsa-miR-1914-3p hsa-miR-34c-3p hsa-miR-892c-5p hsa-miR-4723-5p hsa-miR-30e-5p hsa-miR-3660 hsa-miR-3175 hsa-miR-3126-5p hsa-miR-3664-5p hsa-miR-6769b-5p hsa-miR-506-5p hsa-miR-329-3p hsa-miR-4747-5p hsa-miR-34a-5p hsa-miR-4723-3p
hsa-miR-3619-3p hsa-miR-129-2-3p hsa-miR-4799-5p hsa-miR-4711-5p hsa-miR-3173-3p hsa-miR-466 hsa-miR-128-3p hsa-miR-6860 hsa-miR-4699-3p hsa-miR-4457 hsa-miR-382-3p hsa-miR-145-3p hsa-miR-654-5p hsa-miR-4739 hsa-miR-548a-3p hsa-miR-6834-5p hsa-miR-4519 hsa-miR-6806-3p hsa-miR-4703-5p hsa-miR-6810-5p hsa-miR-3150a-3p hsa-miR-4256 hsa-miR-944 hsa-miR-8055 hsa-miR-21-5p
hsa-miR-4314 hsa-miR-1301-3p hsa-miR-6785-5p hsa-miR-15b-5p hsa-miR-7152-5p hsa-miR-6765-5p hsa-miR-30b-5p hsa-miR-548e-3p hsa-miR-4668-3p hsa-miR-6781-5p hsa-miR-296-3p hsa-miR-302c-5p hsa-miR-3158-5p hsa-miR-7162-5p hsa-miR-99a-5p hsa-miR-3910 hsa-miR-5693 hsa-miR-6817-3p hsa-miR-192-5p hsa-miR-3928-5p hsa-miR-6873-3p hsa-miR-16-2-3p hsa-miR-6838-5p hsa-miR-136-5p hsa-miR-4441
hsa-miR-30c-5p hsa-miR-204-5p hsa-miR-548ae-5p hsa-miR-7110-3p hsa-miR-548az-5p hsa-miR-548j-5p hsa-miR-4646-5p hsa-miR-3692-5p hsa-miR-5581-5p hsa-miR-7844-5p hsa-miR-6512-3p hsa-miR-548aq-5p hsa-miR-548aj-5p hsa-miR-1298-3p hsa-miR-6731-5p hsa-miR-1255b-5p hsa-miR-4685-3p hsa-miR-619-5p hsa-miR-6748-5p hsa-miR-5698 hsa-miR-4661-5p hsa-miR-4763-3p hsa-miR-6804-5p hsa-miR-8062 hsa-miR-4779
hsa-miR-583 hsa-miR-8081 hsa-miR-3121-3p hsa-miR-4490 hsa-miR-548x-5p hsa-miR-412-3p hsa-miR-802 hsa-miR-6769a-5p hsa-miR-6720-5p hsa-miR-6795-5p hsa-miR-4652-5p hsa-miR-877-3p hsa-miR-1271-5p hsa-miR-4714-5p hsa-miR-4665-5p hsa-miR-24-2-5p hsa-miR-3692-3p hsa-miR-499a-5p hsa-miR-6856-3p hsa-miR-3622b-5p hsa-miR-593-5p hsa-miR-1180-3p hsa-miR-602 hsa-miR-6129 hsa-miR-625-5p
hsa-miR-6766-5p hsa-miR-5193 hsa-miR-6758-5p hsa-miR-3611 hsa-miR-8063 hsa-miR-5186 hsa-miR-6836-3p hsa-miR-4306 hsa-miR-7-2-3p hsa-miR-7111-5p hsa-miR-548ap-5p hsa-miR-4446-3p hsa-miR-150-5p hsa-miR-6891-5p hsa-miR-1255a hsa-miR-1275 hsa-miR-495-3p hsa-miR-3612 hsa-miR-671-5p hsa-miR-7976 hsa-miR-4297 hsa-miR-8089 hsa-miR-5010-5p hsa-miR-559 hsa-miR-6827-5p
hsa-miR-877-5p hsa-miR-4644 hsa-miR-6511b-5p hsa-miR-6747-3p hsa-miR-548aw hsa-miR-3921 hsa-miR-650 hsa-miR-181b-3p hsa-miR-548p hsa-miR-4433b-3p hsa-miR-4760-3p hsa-miR-4766-3p hsa-miR-516b-3p hsa-miR-548au-5p hsa-miR-874-5p hsa-miR-124-3p hsa-miR-369-3p hsa-miR-5000-3p hsa-miR-4722-5p hsa-miR-148b-3p hsa-miR-4726-5p hsa-miR-15a-5p hsa-miR-222-3p hsa-miR-103a-3p hsa-miR-30e-3p
hsa-miR-4486 hsa-miR-664a-3p hsa-miR-4743-3p hsa-miR-3609 hsa-miR-4653-5p hsa-miR-548i hsa-miR-125a-3p hsa-miR-4302 hsa-miR-186-5p hsa-miR-6081 hsa-miR-3118 hsa-miR-6506-5p hsa-miR-6752-3p hsa-miR-4793-3p hsa-miR-374b-3p
